Organism: Rattus norvegicus
Source: Rat Genome Database Pathway Ontology annotations
Evidence codes: IEA electronic annotation

Genes annotated directly: IEA from KEGG (151):
RT1-Ba Ifngr1 Tmprss2 Prss2 Map2k2 Tlr3 Hspa1a Vdac1 Ciita Mapk14 Hspa8 Atf2 Pik3cd Ivns1abp Cpsf4 Faslg Rnasel Fdps Map2k4 Oas3 RT1-Db1 Pik3r3 Pik3r5 Hspa1b Akt3
Hspa2 Ifngr2 Rela Pabpn1l Rsad2 Casp1 Map2k7 Pml Xpo1 Map2k6 Il18 RT1-Da Akt1 Nlrp3 Nfkbia Rig1 Nxt1 Mavs Akt2 Tlr4 Nup98 Map2k3 Raf1 Tnfrsf10b Mx2
Irf9 RT1-DOb RT1-DMb Tnfrsf1a Kpna2 Ikbke Mapk13 Nfkbib Prkca Pik3r2 Pabpn1 Nxt2 Tnf Tnfsf10 Furin Il12b Ep300 Prkcb RT1-Bb Plg Nxf1 Ifna4l1 Casp9 Nxf7 Pik3cb
Tmprss4 Mapk3 Oas1a Tlr7 Prss1 Il33 Ifng Mapk12 Dnajb1 Ccl5 Fas Myd88 RT1-DMa Pik3ca Socs3 Jak1 Il6 Irf3 Ifnar1 Cxcl10 Ifna1 Il12a Hnrnpul1 Nfkb1 Actg1
Tbk1 Ifih1 Eif2ak4 Agfg1 Ifna2 Cyct Eif2ak2 Stat2 Nxf3 Il1a Trim25 Eif2s1 Icam1 Nlrx1 Prss3b Tmprss13 Il1b RT1-Ha Jun Mapk8 Eif2ak3 Dnajc3 Ikbkb Eif2ak1 Kpna1
Adar Stat1 Ccl12 Mapk10 Pycard Irf7 Ifna5 Gsk3b Mapk9 Map2k1 Jak2 Rae1 Ifnb1 Crebbp Irak4 Ifna4 Oas1b Oas2 Actb Mapk11 Prss3 Hspa1l Cycs Mapk1 Pik3r1
RT1-DOa

Pathway: influenza A pathway
The influenza A virus is the causative agent of seasonal epidemics and occasional pandemics of influenza which affects the respiratory system.
Identifier: PW:0001054
Synonyms: influenza A virus infection pathway
Parent terms: is a infectious disease pathway
